# Human rhinovirus A60 2C

Organism: Homo sapiens
Source: Enrichr library Virus-Host PPI P-HIPSTer 2020
Set type: human proteins that interact, or are predicted to interact, with a virus or viral protein
Resource: http://phipster.org/

Genes (28):
ARRB2 ATAD1 ATAD3A ATM BRCA1 FN1 GRB2 PAICS PSMC6 RAD23B SFN SRC STAT1 STAT3 TAP2 TERF1 TERF2 TK1 TUBB UBC VCP YME1L1 YWHAB YWHAE YWHAG
YWHAH YWHAQ YWHAZ
